Organism: Bos taurus
Source: Gene Ontology annotations
Aspect: cellular component
Evidence codes: IBA biological aspect of ancestor; IEA electronic annotation; ISS sequence or structural similarity

Genes annotated directly (9):
- DDX20 (DEAD-box helicase 20): part of, IBA; IEA
- GEMIN2 (gem nuclear organelle associated protein 2): part of, IEA
- GEMIN4 (gem nuclear organelle associated protein 4): part of, IEA; IBA
- GEMIN5 (gem nuclear organelle associated protein 5): part of, IBA; IEA
- GEMIN6 (gem nuclear organelle associated protein 6): part of, ISS; IBA
- GEMIN7 (gem nuclear organelle associated protein 7): part of, ISS
- GEMIN8 (gem nuclear organelle associated protein 8): part of, IEA; ISS; IBA
- SMN2 (survival of motor neuron 2, centromeric): part of, ISS; IBA
- STRAP (serine/threonine kinase receptor associated protein): part of, ISS; IBA; IEA

GO term: SMN complex
A protein complex that contains the survival motor neuron (SMN) protein and at least eight additional integral components, including the Gemin2-8 and Unrip proteins; the complex is found in the cytoplasm and in nuclear Gems, and is involved in spliceosomal snRNP assembly in the cytoplasm and in pre-mRNA splicing in the nucleus.
Identifier: GO:0032797
Synonyms: SMN core complex; survival motor neuron complex
Parent terms: is a Sm-like protein family complex; part of SMN-Sm protein complex
